MP_ABNORMAL_MATURE_GAMMA_DELTA_T_CELL_MORPHOLOGY
Mus musculus, MSigDB 2026.2.Mm, Mammalian Phenotype Ontology

any structural anomaly of a mature T cell expressing an gamma-delta T cell receptor complex

Exact source: MP:0008344

Members (26):
Abcb1a B2m Btnl1 Btnl6 Ccl25 Ccr10 Ccr9 Cd247 Cyrib Gpr18 Ikzf1 Il15 Il15ra Il2 Il2rg Il7r Itk Lat Lck Mkrn2 Nckap1l Ptprc Sit1 Skint2 Ttc7
Zdhhc2
